Set: PMC3392049 F3
Species: Homo sapiens
Database: Enrichr library PFOCR Pathways 2023
Study: PMC3392049
Set type: genes read from a pathway figure of a published paper
Resource: https://pfocr.wikipathways.org/

Genes (10):
- BCL2 (BCL2 apoptosis regulator)
- AR (androgen receptor)
- GSTP1 (glutathione S-transferase pi 1)
- PTEN (phosphatase and tensin homolog)
- GSTP-PS
- E2F1 (E2F transcription factor 1)
- RB1 (RB transcriptional corepressor 1)
- MDM2 (MDM2 proto-oncogene)
- GSTP2
- LEF1 (lymphoid enhancer binding factor 1)
